Gene group: Solute carrier family 52 (SLC52)
Species: Homo sapiens
Database: HGNC gene groups
Description: References: PMID:23506902.
Identifier: HGNC group 2202
Parent terms: subgroup of Solute carrier families (SLC)

Members (3):
- SLC52A1 (solute carrier family 52 member 1)
- SLC52A2 (solute carrier family 52 member 2)
- SLC52A3 (solute carrier family 52 member 3)
